# BEXAROTENE

Organism: Homo sapiens
Source: Probes & Drugs

Targets (32):
- ABCB11 (ATP binding cassette subfamily B member 11): biochemical pActivity 4.7
- ADORA3 (adenosine A3 receptor): biochemical pActivity 5.44
- ADRA1A (adrenoceptor alpha 1A): cellular pActivity 5.61
- ADRA2A (adrenoceptor alpha 2A): biochemical pActivity 4.6
- BLM (BLM RecQ like helicase): biochemical pActivity 4.36
- CHRM1 (cholinergic receptor muscarinic 1): cellular pActivity 5.36
- CYP26A1 (cytochrome P450 family 26 subfamily A member 1): cellular pActivity 4.87
- CYP26B1 (cytochrome P450 family 26 subfamily B member 1): cellular pActivity 5.23
- DRD1 (dopamine receptor D1): biochemical pActivity 4.95
- ESR1 (estrogen receptor 1): biochemical pActivity 4.6
- HTR1A (5-hydroxytryptamine receptor 1A): biochemical pActivity 4.73
- KCNH2 (potassium voltage-gated channel subfamily H member 2): biochemical pActivity 4.75
- KMT2A (lysine methyltransferase 2A): biochemical pActivity 5.0
- MEN1 (menin 1): biochemical pActivity 5.0
- NR1H2 (nuclear receptor subfamily 1 group H member 2): cellular pActivity 6.36
- NR1H3 (nuclear receptor subfamily 1 group H member 3): cellular pActivity 6.71
- NR4A2 (nuclear receptor subfamily 4 group A member 2): cellular pActivity 8.15
- OPRM1 (opioid receptor mu 1): biochemical pActivity 4.89
- PGR (progesterone receptor): biochemical pActivity 5.22
- PPARG (peroxisome proliferator activated receptor gamma): antagonist; biochemical pActivity 5.52
- RARA (retinoic acid receptor alpha): biochemical pActivity 6.0; cellular pActivity 8.22
- RARB (retinoic acid receptor beta): biochemical pActivity 6.28; cellular pActivity 6.55
- RARG (retinoic acid receptor gamma): biochemical pActivity 6.19; cellular pActivity 6.19
- RECQL (RecQ like helicase): biochemical pActivity 4.34
- RORC (RAR related orphan receptor C): biochemical pActivity 4.75
- RXRA (retinoid X receptor alpha): agonist; biochemical pActivity 7.4; cellular pActivity 7.52
- RXRB (retinoid X receptor beta): agonist; biochemical pActivity 7.7; cellular pActivity 7.61
- RXRG (retinoid X receptor gamma): agonist; biochemical pActivity 7.54; cellular pActivity 7.65
- SLC6A2 (solute carrier family 6 member 2): biochemical pActivity 5.39
- SLC6A3 (solute carrier family 6 member 3): biochemical pActivity 4.79
- TBXA2R (thromboxane A2 receptor): cellular pActivity 5.23
- TPI1 (triosephosphate isomerase 1): biochemical pActivity 5.72
